Organism: Homo sapiens
Source: Enrichr library Rummagene kinases
Set type: gene sets mined from supplementary tables of open-access papers
Resource: https://rummagene.com/

Genes (319):
ACSBG2, ACTL7A, ACTL7B, ACTL9, ACTRT2, ADAD1, ADAM18, ADAM2, ADAM20, ADAM29, ADAM30, AKAP4, ANKRD7, ASB17, ASZ1, BEND2, BOD1, BOD1L2, BOLL, BPIFA3, BRDT, BTBD18, BTG4, CALR3, CATSPERT,
CBY2, CCDC169-SOHLH2, CCDC172, CCDC175, CCDC179, CCDC182, CCDC185, CCDC196, CCDC42, CCDC70, CCDC73, CCDC83, CCER1, CCNB3, CDC20B, CETN1, CFAP92, CFAP97D1, COX7B2, CSNK2A2IP, CST8, CST9, CST9L, CST9LP1, CT45A1,
CT45A10, CT45A2, CT45A3, CT45A5, CT45A6, CT45A7, CT45A8, CT45A9, CTAGE1, CTAGE15, CTAGE4, CTAGE6, CTAGE8, CTAGE9, CTCFL, CYLC1, CYLC2, DCAF4, DCAF4L1, DCAF4L2, DCAF8L1, DCAF8L2, DDI1, DDX4, DEFB119,
DEFB123, DKKL1, DNAJB8, DPPA2, DYDC1, EFCAB5, EFCAB9, EPPIN, EPPIN-WFDC6, EQTN, ERICH6, ESX1, EXD1, FAM187B, FAM217A, FAM24A, FAM24B, FANCD2OS, FBXO47, FKBP6, FMR1NB, FOXR1, FOXR2, FSCB, FSCN3,
FSHR, FTMT, GARIN1B, GARIN2, GARIN3, GARIN4, GDPD4, GJA8, GK2, GSG1, H1-1, H2AC4, H2AC8, H2AP, H2BC1, HDGFL1, HMGB4, IGBP1, IGBP1C, IQCF1, IQCF6, IQCM, IRGC, IZUMO3, KASH5,
KCNV2, KCTD19, KIF2B, KIF4A, KIF4B, LELP1, LIN28B, LMNTD1, LRRD1, LRTM3, LYPD4, LYZL1, LYZL2, LYZL6, MAGEA1, MAGEA10, MAGEA11, MAGEA12, MAGEA2, MAGEA2B, MAGEA3, MAGEA4, MAGEA6, MAGEA8, MAGEA9,
MAGEA9B, MAGEB1, MAGEB2, MAGEB4, MAGEC2, MBD3L1, MEIOB, MEIOC, MEIOSIN, MGAT4D, MIA2, MORC1, MROH2B, MS4A5, NUP210L, ODF1, ODF4, OOSP2, OR10G6, OR10S1, OR14A2, OR1C1, OR2D3, OR52E5, OR6X1,
OR8D4, OTUD6A, P3R3URF, PAPOLB, PASD1, PCDHGA8, PDHA2, PGK2, PKD2L2, POM121L12, POM121L2, POU5F2, PPP3R2, PPP4R3C, PRDM7, PRDM9, PRM3, PRPS1L1, PRR30, PRSS37, PRSS48, PRSS58, PXT1, RAD21L1, RBM46,
RBMXL2, REC114, RNF148, RNF17, RTL9, SAXO1, SCP2D1, SEPTIN12, SEPTIN14, SHCBP1L, SIGLEC1, SIGLEC24P, SIGLECL1, SLC25A2, SLC25A31, SLC25A51, SLC25A52, SLCO6A1, SOHLH2, SPACA1, SPACA7, SPATA16, SPATA19, SPATA22, SPATA3,
SPATA31D1, SPATA31E1, SPEM1, SPEM2, SPEM3, SPPL2C, SPZ1, SSX1, SSX2, SSX2B, SSX3, SSX4, SSX4B, SSX5, SSX6P, SSX7, SSX8P, SSX9P, STARD6, STK31, SYCP1, TAF1, TAF1L, TAS2R13, TAS2R19,
TAS2R20, TAS2R30, TAS2R31, TAS2R33, TAS2R36, TAS2R43, TAS2R45, TAS2R46, TAS2R50, TBC1D21, TCP11, TENT5D, TERB1, TEX19, TEX35, TEX36, TEX38, TEX44, TEX46, TEX47, TEX48, TEX50, TEX55, TFDP1, TFDP3,
TMCO2, TMCO5A, TMEM202, TMEM225, TMEM270, TNP2, TOPAZ1, TPD52L3, TPTE, TPTE2, TRIM42, TRIML1, TRPC5OS, TSBP1, TSPYL1, TSPYL6, TUBA3C, TUBA3D, TXNDC2, TXNDC8, UBE2U, UBQLN3, WDR87, ZCCHC13, ZNF117,
ZNF121, ZNF486, ZNF490, ZNF506, ZNF595, ZNF679, ZNF708, ZNF716, ZNF718, ZNF722, ZNF726, ZNF728, ZNF729, ZNF732, ZNF735, ZNF90, ZNRF4, ZPBP, ZSWIM2

Gene set: PMC7436996-12915 2020 826 MOESM12 ESM.xlsx-spermatogonial SC KIT-GeneID KIT
Study: PMC7436996
